Organism: Mus musculus
Source: Enrichr library MGI Mammalian Phenotype Level 4 2024
Set type: genes associated with a phenotype
Resource: http://www.informatics.jax.org/

Genes (50):
Ociad1 Cdip1 Bbc3 Rasa3 Ddit3 Ltf Sarm1 Ifng Lrp5 Thbs2 Casp3 TP63 Lgals2 Noa1 Camk2d Sim1 Rel Ptpn6 E2f1 Entpd8 Casp8 Cdx2 Dnm1l Nox4 Eef2k
Mlkl Prtn3 Foxo3 Dennd1a Apaf1 Tnf Nlrp9b Casp9 Itgam Pacs2 Ccn1 Trp53 Mdm2 Inpp5d Bid Rb1 Myh10 Bcl2l11 Lcn2 Ctsb Fas Chd7 Ager Bax Map2k6

Gene list: Decreased Apoptosis MP:0006043
